glycerophosphodiester degradation
Saccharomyces cerevisiae, YeastCyc, ConsensusPathDB

Genes (3):
- GDE1 (glycerophosphocholine phosphodiesterase)
- GUT2 (glycerol-3-phosphate dehydrogenase)
- PGC1 (phosphatidylglycerol phospholipase)
